fungal-type cell wall biogenesis
Saccharomyces cerevisiae S288C, Gene Ontology annotations

A cellular process that results in the biosynthesis of constituent macromolecules, assembly, and arrangement of constituent parts of a fungal-type cell wall. The fungal-type cell wall contains beta-glucan and may contain chitin.

Identifier: GO:0009272
Parent terms: is a cell wall biogenesis; is a fungal-type cell wall organization or biogenesis
Child terms with annotated genes: fungal-type cell wall polysaccharide biosynthetic process (15); ascospore wall biogenesis (51); fungal-type cell wall beta-glucan metabolic process (16); fungal-type cell wall assembly (52)
Aspect: biological process
Evidence codes: IBA biological aspect of ancestor; IDA direct assay; IEA electronic annotation; IGI genetic interaction; IMP mutant phenotype; NAS non-traceable author statement

Genes annotated directly (18):
- SMK1 (mitogen-activated protein kinase SMK1): involved in, IEA
- FKS1 (1,3-beta-D-glucan synthase): involved in, NAS PMID:8602515
- RHO1 (Rho family GTPase RHO1): involved in, NAS PMID:8602515
- PMT1 (dolichyl-phosphate-mannose-protein mannosyltransferase PMT1): involved in, IDA PMID:28598353
- CWH41 (mannosyl-oligosaccharide glucosidase): involved in, IMP PMID:9430631
- RPI1 (Rpi1p): involved in, IGI with SLT2 PMID:12455971; IMP PMID:12455971
- UTH1 (SUN family protein UTH1): involved in, IMP PMID:20070376
- SLT2 (mitogen-activated serine/threonine-protein kinase SLT2): involved in, IGI with RIM21 PMID:16524906
- DCW1 (putative mannan endo-1,6-alpha-mannosidase): involved in, IDA PMID:12421307; IBA
- KDX1 (putative protein kinase KDX1): involved in, IEA
- ROT1 (Rot1p): involved in, IMP PMID:9545237
- RIM101 (alkaline-responsive transcriptional regulator RIM101): involved in, IGI with SLT2 PMID:16524906; IMP PMID:16524906
- PMT2 (dolichyl-phosphate-mannose-protein mannosyltransferase PMT2): involved in, IDA PMID:28598353
- RIM21 (Rim21p): involved in, IGI with SLT2 PMID:16524906; IMP PMID:16524906
- DFG5 (putative mannan endo-1,6-alpha-mannosidase): involved in, IDA PMID:12421307; IBA
- FLC1 (flavin adenine dinucleotide transporter): involved in, IMP PMID:16717099
- FLC2 (flavin adenine dinucleotide transporter FLC2): involved in, IMP PMID:16717099
- PKC1 (protein kinase C): involved in, IEA

Complexes and other annotated entities (2):
- PMT1-PMT2 dolichyl-phosphate-mannose-protein mannosyltransferase complex: involved in, IDA PMID:28598353
- 1,3-beta-D-glucan synthase complex, FKS1-RHO1 variant: involved in, NAS PMID:8602515

Further genes annotated to more specific terms (62):
- ACT1 (actin)
- ADY3 (Ady3p)
- AMA1 (Ama1p)
- ARP2 (actin-related protein 2)
- CDA1 (chitin deacetylase CDA1)
- CDA2 (chitin deacetylase CDA2)
- CHS3 (chitin synthase CHS3)
- CHS5 (Chs5p)
- CRR1 (putative glycosylase)
- DIT1 (Dit1p)
- DIT2 (putative cytochrome P450)
- DON1 (Don1p)
- DTR1 (Dtr1p)
- END3 (End3p)
- EXG1 (glucan 1,3-beta-glucosidase)
- EXG2 (glucan exo-1,3-beta-glucosidase)
- FKS3 (putative 1,3-beta-D-glucan synthase)
- GAS1 (1,3-beta-glucanosyltransferase GAS1)
- GAS2 (1,3-beta-glucanosyltransferase)
- GAS3 (putative 1,3-beta-glucanosyltransferase)
- GAS4 (1,3-beta-glucanosyltransferase)
- GAS5 (1,3-beta-glucanosyltransferase)
- GIP1 (protein phosphatase regulator GIP1)
- GSC2 (1,3-beta-glucan synthase GSC2)
- GTB1 (Gtb1p)
- IRC18 (Irc18p)
- KAR2 (Hsp70 family ATPase KAR2)
- KRE5 (Kre5p)
- LDO16 (Ldo16p)
- LDS1 (Lds1p)
- LDS2 (Lds2p)
- LOH1 (Loh1p)
- MRX18 (17-beta-hydroxysteroid dehydrogenase-like protein)
- MUM3 (Mum3p)
- OSW1 (Osw1p)
- OSW2 (Osw2p)
- OSW7 (Osw7p)
- PBR1 (putative oxidoreductase)
- PFS1 (Pfs1p)
- QDR1 (multidrug transporter)
- QDR3 (Qdr3p)
- ROT2 (glucan 1,3-alpha-glucosidase ROT2)
- RPS9A (40S ribosomal protein uS4 RPS9A)
- RRT12 (Rrt12p)
- RRT8 (Rrt8p)
- SHE10 (She10p)
- SMI1 (Smi1p)
- SNF1 (AMP-activated serine/threonine-protein kinase catalytic subunit SNF1)
- SPO73 (Spo73p)
- SPO75 (Spo75p)
- SPO77 (Spo77p)
- SPR1 (glucan 1,3-beta-glucosidase)
- SPS1 (putative serine/threonine protein kinase SPS1)
- SPS100 (Sps100p)
- SPS2 (Sps2p)
- SPS22 (Sps22p)
- SSP1 (Ssp1p)
- SSP2 (Ssp2p)
- SWM1 (Swm1p)
- TEP1 (putative phosphatidylinositol-3,4,5-trisphosphate 3-phosphatase)
- VPS54 (Vps54p)
- YVH1 (tyrosine protein phosphatase YVH1)
